GO term: myosin complex
Species: Arabidopsis thaliana
Database: Gene Ontology annotations
Description: A protein complex, formed of one or more myosin heavy chains plus associated light chains and other proteins, that functions as a molecular motor; uses the energy of ATP hydrolysis to move actin filaments or to move vesicles or other cargo on fixed actin filaments; has magnesium-ATPase activity and binds actin. Myosin classes are distinguished based on sequence features of the motor, or head, domain, but also have distinct tail regions that are believed to bind specific cargoes.
Identifier: GO:0016459
Parent terms: is a protein-containing complex; part of actin cytoskeleton
Child terms with annotated genes: unconventional myosin complex (1)
Aspect: cellular component
Evidence codes: IEA electronic annotation; ISS sequence or structural similarity

Genes annotated directly (5):
- XIE (Myosin family protein with Dil domain-containing protein): part of, IEA; ISS PMID:7811972
- ATM2 (myosin 2): part of, IEA; ISS PMID:11516337
- XIJ (P-loop containing nucleoside triphosphate hydrolases superfamily protein): part of, IEA; ISS PMID:7811972
- XIC (Myosin family protein with Dil domain-containing protein): part of, IEA; ISS PMID:7811972
- MYA2 (myosin 2): part of, IEA; ISS PMID:7811972

Genes annotated directly: part of, IEA (14):
AT1G42680, AT5G53310, ATM1, MYA1, VIIIA, VIIIB, XI-I, XIA, XIB, XID, XIF, XIG, XIH, XIK
